Organism: Drosophila melanogaster
Source: FlyBase phenotype annotations (phenotypic class, or the anatomical structure affected)

Genes whose perturbation gives this phenotype (1):
- spn-F (spn-F): spn-F<unspecified> PMID:16540510

Phenotype: actin tubule
